Gene list: colitis
Species: Homo sapiens
Database: Harmonizome dataset DISEASES Text-mining Gene-Disease Association Evidence Scores
Description: Inflammation of the COLON section of the large intestine (INTESTINE, LARGE), usually with symptoms such as DIARRHEA (often with blood and mucus), ABDOMINAL PAIN, and FEVER. (Experimental Factor Ontology, EFO_0003872)
Set type: disease
Association: gene-disease associations from automated text-mining of biomedical literature
Measurement: association by text-mining

Genes (634):
NOD2, LCA10, ATG16L1, MPO, CRP, TNF, IL1B, CD79A, LTF, DLG5, IRGM, TPMT, CD4, NKX2-3, TLR4, SEL1L, SLC22A4, ALB, SLC22A5, TNFSF15, IL10, MUC2, CXCL8, PRTN3, ICAM1,
TP53, IL23R, BPI, MYO9B, CTSG, IL1RN, ALPG, ALPP, ALPL, LYZ, IL6, NOD1, STAT3, ACADS, TAC1, PTGS2, MADCAM1, IL2, RNF186, TLR2, CD68, PTPN2, MICA, ABCB1, TPM1,
ITM2B, IL2RA, ITGA4, DEFA5, TBX21, S100A12, APOLD1, POMC, HLA-C, PSMG1, FOXP3, GP2, SOD2, OCLN, TLR5, ITGAM, DEFA6, CAT, PNN, CAMKV, IL13, ELANE, IL17A, CCNY, NR1I2,
MIF, IL22, TGFB1, TNFRSF1B, ECM1, IL4, LCT, S100A9, TFF3, PPARG, NFKB1, MUC3A, SELL, ALPI, KRAS, SPINK4, NPS, ORMDL3, CCR6, CCL20, STAT4, MST1, AQP8, FKBP15, CIBAR2,
STAT6, CARD9, F5, CXCR3, IL17REL, DEFB4A, PTPN22, SERPINC1, MBL2, BTNL2, MRAP, TRAC, VIP, HLA-B, CLDN8, CTLA4, CXCL10, CXCL5, IL21, UCN, CDH1, IL1A, TACR1, CLDN1, RNASE3,
IL18, MUC19, NR3C1, IL10RA, HRAS, CD80, A1BG, IFITM3, CD40, OTUD3, OR5V1, VPS26B, ABHD3, HMGB2, MLH1, TRBJ2-5, NRAS, NOS2, CSN1S1, MICB, SELE, CCL25, TLR9, MMP3, F2,
SLC6A14, CD86, IL33, SELP, LACC1, CLDN7, HNF4G, ITGAL, IL22RA1, IL17F, VCAM1, CHST2, TJP1, NFKBIA, FASLG, CATSPER3, BGLAP, JAK2, HLA-DRB1, F13A1, SOCS3, STAT1, CD19, LAMB1, PARD3,
MMP9, MSH2, INAVA, PYY, CARD8, ACD, MMP7, DEFB104B, RAVER2, ICAM3, RAG2, DUOXA2, DNAJB5, FGF2, FGF7, TIMP1, MTHFR, MMP1, IL1R2, SLC26A3, KLRB1, IL18RAP, NCAM1, KLRK1, ZNF365,
RER1, SLC11A1, PSKH1, TRAIP, DEFB114, HLA-A, CXCL9, MLN, MYD88, NAT2, ICAM2, PROS1, CD44, SEC16A, MEP1A, EBI3, REG3G, TACR2, IL15, DNM2, TF, ICOSLG, PTPRN2, RORC, MAST3,
DAGLB, TST, HERC2, GPX1, FUT4, MORC4, MORN2, GPX5, ARPC2, IL18R1, GPX4, HSF2, P2RY13, C10orf67, EYA4, GNA12, IRF5, EXOSC1, HP, CCL11, ITGAE, SERPINA1, GOT2, NT5C, P4HA2,
VDR, HPR, CCR9, GATA3, CLDN4, CD40LG, UBE4A, FZD5, BLTP1, CD55, REEP6, GOT1, CXCR1, CXCR2, CDKN2A, IRAK3, PLA2G1B, CD83, EPX, PTGER4, CLDN3, IL10RB, LYRM4, REL, MUC5B,
CARD17P, PTPN12, IFITM1, REG3A, MS4A3, HLA-E, MUC4, CCR5, SBNO2, CASP3, TOLLIP, SLU7, F2RL1, TFF1, ASAH2, MED28, TREM1, CXCL2, CD69, HELB, CXCL1, BTN3A3, PTPRS, ITPA, HSPD1,
RIPK2, SLC15A1, ULK2, ENPP7, HLA-DRB4, CCR7, CABIN1, PCNA, GNPTAB, IL18BP, PLA2G2E, LTA, CMA1, CCL2, FERMT1, NEU2, VEGFA, GSTA1, TLR3, RUNX3, PTPRD, CD1D, NQO1, PPP3R2, MMP2,
SUSD6, IL11, RTP1, PKM, SST, IFNG, LCN2, SI, PRDM1, DEFA3, LRATD1, ZFP90, GUSB, SAMD14, NELFCD, TLR1, TNFRSF1A, CCL3, EZH1, PSD, ENO1, KNG1, GBGT1, HECA, PTPN11,
FTL, RAB7A, FTH1, CCL21, CX3CL1, SAA1, FILIP1, XBP1, JUN, ABCF2, IL32, PCLAF, ITGB2, CALCA, FKBP4, IL16, MIR146A, SPMIP8, GSTA3, GZMB, GSTA2, GSTA4, WASHC4, S1PR1, CD5,
ADAD1, CEACAM6, MIR19A, DEFB1, GGT1, MST1R, ACAP1, RETNLB, OVGP1, CDHR2, HSD17B10, CCL26, VNN1, NCF4, F3, CLDN12, KHDRBS3, TFF2, GNAI2, SLC9A3, PINX1, ANXA1, MUC6, LEP, DUSP11,
CLDN14, CRH, NFKBIZ, TRIM31, SLPI, VWF, CXCL12, NDRG4, TFRC, ACSM3, CD276, FGF10, MIR21, RHOD, GZMA, ZMIZ1, CCR3, IFNB1, JAK3, CXCL6, NAT1, IGHD3-10, PLG, CD27, S100Z,
FLOT1, BSG, CSF2, ESAM, KCTD7, CLDN2, TRNAU1AP, PTH, BAX, IL20RB, TBXAS1, KLK1, TUFM, MIR192, NTS, PRF1, PER1, PPP1R14A, CLEC2D, CCDC33, IRF1, CCL8, OTUD4, FAF2, LY96,
TRPV1, CA2, HMOX1, DECR1, IFNA1, CHGA, S100A8, GSTM1, SLC16A1, OR10T2, CD209, SEMA5A, GNG11, ABCB8, TRAF5, MUC1, HMGB1, NELL1, REEP5, GSDMB, TSLP, BCL2L1, RNF216, REG4, UBE2L3,
DKK4, REG1A, PGLYRP4, B3GAT1, NLRP3, GLG1, OTUD4P1, CDX2, NIT2, SRPRA, APC, CRHR1, AQP10, F8, TNFRSF11B, BAZ1A, ALOX5, PPBP, CHI3L1, WNT5B, SIGIRR, DNTT, HSPA4, KPNA4, TNFRSF6B,
MMP28, MEFV, CD163, OR4F29, CLDN18, FCGBP, GSTT1, GSTT4, ATP1A1-AS1, PPIE, SOS2, PSMB10, ODC1, OR10A4, NOL3, TTR, RPL7P32, IDO1, ATG14, AREG, PSME2, P2RX5, PKLR, CYLD, FHIT,
HNF4A, IL4R, ADSL, CEACAM8, PRRC2A, AZU1, IL20RA, ORM1, GAST, FCGR2A, KCNN4, RPL26L1, FUT8, ADAM17, SERPINE1, CCN2, P2RY6, IGF1, RPL26, HLA-G, BRINP3, PHACTR3, ELAVL3, SPART, NOTCH1,
DERL3, HBA2, FUT7, DMBT1, SPHK1, LGALS3, MYLK, CDKN1A, SERPINA4, TNFAIP3, MMP19, PDIA4, PGF, LILRA2, CALCOCO2, PTGS1, CHRNA4, MBTPS1, ACAT2, HNRNPAB, IL13RA2, UCP1, CPB2, HBA1, MIR191,
MED13L, PLEK2, MIEN1, CX3CR1, IFI35, RARRES2, BSN, PPP2R5E, C19orf33, CD34, PTGDR2, LBP, LTB4R, CXCL11, PLBD2, BEST4, SETD1A, CFLAR, MDH2, AKT1, CLDN5, TLR6, ANKRD55, FIS1, IRF6,
DVL2, RAB13, IL2RB, NGFR, THBD, MMP10, NLE1, IL23A, MMP26, TCERG1L, B2M, FAM107A, PGLYRP2, ATG10, MLNR, PIK3R4, PGLYRP3, RETN, CCND1, DNMT3B, RAB12, MMP12, LRP6, CFB, ACAT1,
NFATC2, MUC12, TNC, HDGF, IL7, COL1A2, MSH6, KMT5B, SAMSN1
